Gene list: PMC5979333 F2
Species: Homo sapiens
Database: Enrichr library PFOCR Pathways 2023
Study: PMC5979333
Set type: genes read from a pathway figure of a published paper
Resource: https://pfocr.wikipathways.org/

Genes (16):
- AMOT (angiomotin)
- CD44 (CD44 molecule (IN blood group))
- CDH1 (cadherin 1)
- DCAF1 (DDB1 and CUL4 associated factor 1)
- LATS1 (large tumor suppressor kinase 1)
- LATS2 (large tumor suppressor kinase 2)
- LIN28B (lin-28 RNA binding posttranscriptional regulator B)
- MST1 (macrophage stimulating 1)
- MTOR (mechanistic target of rapamycin kinase)
- MYC (MYC proto-oncogene, bHLH transcription factor)
- PATJ (PATJ crumbs cell polarity complex component)
- RHEB (Ras homolog, mTORC1 binding)
- SAV1 (salvador family WW domain containing protein 1)
- TAFAZZIN (tafazzin, phospholipid-lysophospholipid transacylase)
- TSC1 (TSC complex subunit 1)
- TSC2 (TSC complex subunit 2)
